# Polyploidy

Organism: Homo sapiens
Source: DisGeNET, curated associations
Class: Cell or Molecular Dysfunction

Associated genes (4):
- CHEK1 (checkpoint kinase 1): score 0.30; CTD; 1 papers
- H2AX (H2A.X variant histone): score 0.30; CTD; 1 papers
- TP53 (tumor protein p53): score 0.30; CTD; 1 papers
- FZR1 (fizzy and cell division cycle 20 related 1): score 0.30; CTD; 1 papers

UMLS: C0032578
